GO term: endopeptidase Clp complex
Species: Aspergillus nidulans FGSC A4
Database: Gene Ontology annotations
Description: A protein complex comprised of members of the ClpX, ClpC, ClpD, ClpP or ClpR protein families. ClpPs are the proteolytic subunit of active complexes, and ClpA and ClpX form the regulatory subunits. Enzymatically active and inactive complexes can form.
Identifier: GO:0009368
Parent terms: is a catalytic complex
Aspect: cellular component
Evidence codes: IBA biological aspect of ancestor

Genes annotated directly (1):
- ANIA_02972 (uncharacterized protein): part of, IBA
